DGIdb Drug Targets 2026
Organism: Homo sapiens
Source: Harmonizome
Sets of proteins targeted by drugs by data aggregation

ERBB2 (TRASTUZUMAB DUOCARMAZINE)
TLR7 (TLR7 AGONIST 852A)
CYP2D6 (PI-CLONIDINE)
NFE2L2, EHMT2 (DEBRISOQUIN SULFATE)
CARM1 (BMS PYRAZOLE INHIBITOR 7F)
NFE2L2 (CHLOROACETIC ACID; A chlorocarboxylic acid that is acetic acid carrying a 2-chloro substituent. (Chemical Entities of Biological Interest Ontology, CHEBI_27869))
MPL (ELTROMBOPAG OLAMINE)
EHMT2 (IMIDAZOLE ACETIC ACID)
NMUR1 (COMPOUND 5D [PMID: 25815150])
PPP1CA, PPP2CA, HTT (CALYCULIN A; A monoterpenoid that has formula C50H81N4O15P. (Chemical Entities of Biological Interest Ontology, CHEBI_41791))
KCNQ3, KCNQ5, KCNQ4, KCNQ2, KCNQ1 (ICA-105665)
ROCK1, ROCK2 (NETARSUDIL DIMESYLATE)
NSDHL (COMPOUND 9 [PMID: 32140747])
OPRM1, KCNH2, IDH1 (LOPERAMIDE HYDROCHLORIDE)
P2RY11 (DATP; A purine 2'-deoxyribonucleoside 5'-triphosphate having adenine as the nucleobase. (Chemical Entities of Biological Interest Ontology, CHEBI_16284))
LHCGR ([125I]LH)
PIP4K2A (BAY-297)
PLIN1, KDM4E, KDM4A, CYP1A2, CYP2D6 (ALVERINE CITRATE)
INSR (INSULIN LISPRO PROTAMINE RECOMBINANT)
SCN11A, SCN10A, SCN9A (ANP-230)
KDM1A, TAAR1 (TRANYLCYPROMINE HYDROCHLORIDE)
RXFP1 (B-R13HR H2 RELAXIN)
JAK1, JAK3, JAK2 (COMPOUND 8L [PMID: 36053746])
MPHOSPH8, KDM4E (CEPHALOSPORIN C ZINC SALT)
MALT1 (COMPOUND 20C [PMID: 34181850])
CBFB, RUNX1, KDM4E (CYTARABINE HYDROCHLORIDE)
ERBB4, ERBB2, KDR, EGFR, FLT1 (AEE788)
CCR6 (CCL20-SEAP(HIS)6)
HTR1F, HTR1E, HTR1D, HTR1B (2-METHYL-5-HT)
GALR1, GALR2 (GALANIN(2-30) (HUMAN))
